Organism: Homo sapiens
Source: Harmonizome dataset GO Molecular Function Annotations
Set type: molecular function
Association: gene-molecular function associations from curated gene annotations
Measurement: association by literature curation

Genes (11):
- CORIN (corin, serine peptidase)
- PREP (prolyl endopeptidase)
- HPN (hepsin)
- F11 (coagulation factor XI)
- CTSA (cathepsin A)
- CPD (carboxypeptidase D)
- PRCP (prolylcarboxypeptidase)
- SCPEP1 (serine carboxypeptidase 1)
- PREPL (prolyl endopeptidase like)
- CPVL (carboxypeptidase vitellogenic like)
- F12 (coagulation factor XII)

Set: serine-type exopeptidase activity
Catalysis of the hydrolysis of a peptide bond not more than three residues from the N- or C-terminus of a polypeptide chain by a catalytic mechanism that involves a catalytic triad consisting of a serine nucleophile that is activated by a proton relay involving an acidic residue (e.g. aspartate or glutamate) and a basic residue (usually histidine). (Gene Ontology, GO_0070008)
Link: http://amigo.geneontology.org/amigo/term/GO:0070008
